Moyamoya disease
Homo sapiens, Rat Genome Database disease ontology annotations

A cerebral arterial disease characterized by constriction of certain arteries at the base of the brain. Blood flow is blocked by the constriction and also by blood clots.

Identifier: DOID:13099
Synonyms: cerebrovascular Moyamoya disease; classic Moyamoya disease; Moya Moya disease; Moyamoya syndrome; MYMY; progressive intracranial arterial occlusion
Parent terms: is a carotid artery disease; is a cerebral arterial disease; is a Arterial Occlusive Diseases
Child terms with annotated genes: Moyamoya Disease 5 (1); Moyamoya Disease 7 (1); Moyamoya Disease 1 (1); Moyamoya Disease 6 with Achalasia (1); Moyamoya Disease 2 (2); Moyamoya Disease 8 (1)
Evidence codes: IAGP association of genotype and phenotype

Genes annotated directly (5):
- PKHD1 (PKHD1 ciliary IPT domain containing fibrocystin/polyductin): IAGP from ClinVar PMID:25741868
- ACTA2 (actin alpha 2, smooth muscle): IAGP from ClinVar PMID:25741868
- HLA-A (major histocompatibility complex, class I, A): susceptibility, IAGP PMID:22234791
- TIMP2 (TIMP metallopeptidase inhibitor 2): IAGP PMID:16723886
- PHACTR1 (phosphatase and actin regulator 1): disease progression, IAGP PMID:32411507

Further genes annotated to more specific terms (5):
- NOS3 (nitric oxide synthase 3)
- ANO1 (anoctamin 1)
- ENG (endoglin)
- RNF213 (ring finger protein 213)
- GUCY1A1 (guanylate cyclase 1 soluble subunit alpha 1)
